Organism: Mus musculus
Source: Gene Ontology annotations
Aspect: molecular function
Evidence codes: IBA biological aspect of ancestor

Genes annotated directly (1):
- Cwf19l1 (CWF19 like cell cycle control factor 1): enables, IBA

GO term: RNA lariat debranching enzyme activator activity
Binds to and increases the activity of an RNA lariat debranching enzyme.
Identifier: GO:0061632
Parent terms: is a ribonuclease activator activity
